Organism: Xenopus laevis
Source: Alliance of Genome Resources disease annotations
Evidence codes: IEA electronic annotation

Associated genes (2):
- tshb.L (thyroid stimulating hormone beta L homeolog): implicated via orthology, IEA based on TSHB (Hsa)
- tshb.S (thyroid stimulating hormone beta S homeolog): implicated via orthology, IEA based on TSHB (Hsa)

Disease: congenital nongoitrous hypothyroidism 4
A congenital hypothyroidism characterized by a permanent thyroid deficiency present at birth and resulting from deficiency in TSH synthesis that has material basis in homozygous mutation in the TSHB gene on chromosome 1p13.
Identifier: DOID:0070123
Synonyms: CHNG4; deficiency of thyroid-stimulating hormone; ISOLATED THYROID-STIMULATING HORMONE DEFICIENCY; isolated thyrotropin deficiency; pituitary cretinism; TSHB-RELATED CONDITION
Parent terms: is a autosomal recessive disease; is a Congenital Nongoitrous Hypothyroidism
